Organism: Homo sapiens
Source: Comparative Toxicogenomics Database

Therapeutic target genes (2):
- ADCYAP1 (adenylate cyclase activating polypeptide 1): PMID 16322346
- TRPA1 (transient receptor potential cation channel subfamily A member 1): PMID 21367919, 23523557

Marker or mechanism genes (3):
- TRPA1 (transient receptor potential cation channel subfamily A member 1): PMID 21367919, 23523557
- NGF (nerve growth factor): PMID 16600756
- EDN1 (endothelin 1): PMID 15371886

Disease: Urinary Bladder, Overactive
Identifier: MESH:D053201
